Organism: Saccharomyces cerevisiae
Source: YeastEnrichr library PPI Hubs BioGRID 2018
Set type: interaction partners of the named gene

Genes (94):
SPB4, KGD2, PRP11, TUB3, HEL2, MRP13, PMP1, GLC7, YKU80, HHT1, AIM4, HSP104, PAB1, TAF1, UBP3, SUS1, ASC1, TAF5, PUF2, TUP1, YGR067C, RPN1, INP53, ARB1, RAD51,
BUD13, SSB2, CEG1, SEN15, CSE4, URA7, CIK1, TEM1, TIF35, MAE1, RBG1, ESP1, TOM1, PRP6, RPN11, SPT8, SGN1, ISW1, FAA4, FAR1, CDC5, CDC28, TMA108, SAM1, DHH1,
SPT21, SAM50, CDC11, ESA1, RPN10, KAP104, GCN5, YNL234W, RTS1, SPT7, PUF3, SUP45, BRE5, NOG2, IGO1, PSR2, RAD3, LYS12, RRI2, HHT2, DED81, TAF9, TOP1, SPT20, HFI1,
MAK5, MEC1, CMR1, PSA1, HSP82, NTG1, YPR015C, CDC14, SPT10, NOG1, UTP7, ROQ1, HYP2, DSN1, RPT5, URN1, SBP1, MMS22, SSA1

Set: CLU1
